# hereditary spastic paraplegia 86

Organism: Mus musculus
Source: Alliance of Genome Resources disease annotations
Evidence codes: IEA electronic annotation

A hereditary spastic paraplegia characterized by early childhood onset of global developmental delay and early-onset progressive spasticity mainly affecting the lower limbs but also affecting the upper lmbs that has material basis in homozygous or compound heterozygous mutation in the ABHD16A gene on chromosome 6p21.33.

Associated genes (1):
- Abhd16a (abhydrolase domain containing 16A): implicated via orthology, IEA based on ABHD16A (Hsa)

Identifier: DOID:0112342
Synonyms: spastic paraplegia 86 autosomal recessive; SPG86
Parent terms: is a autosomal recessive disease; is a hereditary spastic paraplegia
